chromocenter
Gallus gallus, Gene Ontology annotations

A region in which centric, heterochromatic portions from more than one chromosomes form a compact structure.

Identifier: GO:0010369
Parent terms: is a intracellular membraneless organelle
Aspect: cellular component
Evidence codes: IBA biological aspect of ancestor; IEA electronic annotation

Genes annotated directly (1):
- MBD5 (methyl-CpG binding domain protein 5): is active in, IBA

Genes annotated directly: located in, IEA (8):
CBX5, SCMH1, OIP5, ESCO2, CBX1, TRIM66, SOX30, SALL1
